Organism: Homo sapiens
Source: miEAA, NPInter precursor

microRNAs (3):
hsa-mir-3176, hsa-mir-150, hsa-mir-216b

microRNA set: NME1
